Organism: Homo sapiens
Source: Enrichr library Rummagene signatures
Set type: gene sets mined from supplementary tables of open-access papers
Resource: https://rummagene.com/

Labelled up (60):
- CCN2 (cellular communication network factor 2)
- TNS1 (tensin 1)
- GFRA3 (GDNF family receptor alpha 3)
- SLC35E4 (solute carrier family 35 member E4)
- RGMA (repulsive guidance molecule BMP co-receptor a)
- ZNF219 (zinc finger protein 219)
- EGR3 (early growth response 3)
- DPP7 (dipeptidyl peptidase 7)
- MNMIP1 (manchette microtubule inner protein 1)
- ZFPM1 (zinc finger protein, FOG family member 1)
- CCER2 (coiled-coil glutamate rich protein 2)
- ADAMTSL4 (ADAMTS like 4)
- ANPEP (alanyl aminopeptidase, membrane)
- PKD1 (polycystin 1, transient receptor potential channel interacting)
- MLXIPL (MLX interacting protein like)
- FAM229A (family with sequence similarity 229 member A)
- AMDHD2 (amidohydrolase domain containing 2)
- KCTD11 (potassium channel tetramerization domain containing 11)
- KSR1 (kinase suppressor of ras 1)
- CACNA1G (calcium voltage-gated channel subunit alpha1 G)
- ATP2A1 (ATPase sarcoplasmic/endoplasmic reticulum Ca2+ transporting 1)
- COL18A1 (collagen type XVIII alpha 1 chain)
- GRINA (glutamate ionotropic receptor NMDA type subunit associated protein 1)
- HCRTR1 (hypocretin receptor 1)
- KLF5 (KLF transcription factor 5)
- CKM (creatine kinase, M-type)
- SST (somatostatin)
- AUTS2 (activator of transcription and developmental regulator AUTS2)
- UAP1L1 (UDP-N-acetylglucosamine pyrophosphorylase 1 like 1)
- ABHD4 (abhydrolase domain containing 4, N-acyl phospholipase B)
- LTBP4 (latent transforming growth factor beta binding protein 4)
- RNASE13 (ribonuclease A family member 13 (inactive))
- ARSA (arylsulfatase A)
- AVIL (advillin)
- RNPEPL1 (arginyl aminopeptidase like 1)
- SHANK1 (SH3 and multiple ankyrin repeat domains 1)
- DCUN1D2 (defective in cullin neddylation 1 domain containing 2)
- INA (internexin neuronal intermediate filament protein alpha)
- CTSF (cathepsin F)
- TNNT1 (troponin T1, slow skeletal type)
- RHBDL1 (rhomboid like 1)
- TMEM108 (transmembrane protein 108)
- SNAP91 (synaptosome associated protein 91)
- PITX3 (paired like homeodomain 3)
- SIPA1L1 (signal induced proliferation associated 1 like 1)
- MYL3 (myosin light chain 3)
- MFAP2 (microfibril associated protein 2)
- YPEL2 (yippee like 2)
- PRR7 (proline rich 7, synaptic)
- PPP1R13L (protein phosphatase 1 regulatory subunit 13 like)
- COX7A1 (cytochrome c oxidase subunit 7A1)
- PTPRU (protein tyrosine phosphatase receptor type U)
- C8G (complement C8 gamma chain)
- BCL6 (BCL6 transcription repressor)
- PRR22 (proline rich 22)
- ZNF853 (zinc finger protein 853)
- PYGM (glycogen phosphorylase, muscle associated)
- SAMD15 (sterile alpha motif domain containing 15)
- ARPP21 (cAMP regulated phosphoprotein 21)
- MYO5B (myosin VB)

Gene list: PMC8685427-DataSheet9.XLSX-List Of Overlap Results Genes-65 Common Genes In m6A Down And mRNA Up
Study: PMC8685427
